# Feeding difficulties in infancy (part 1 of 2)

Organism: Homo sapiens
Source: Human Phenotype Ontology gene annotations

Impaired feeding performance of an infant as manifested by difficulties such as weak and ineffective sucking, brief bursts of sucking, and falling asleep during sucking. There may be difficulties with chewing or maintaining attention.

Genes with this phenotype in their diseases (440):
- SH3BP2: Cherubism (ORPHA:184, occasional)
- PRUNE1 (prune exopolyphosphatase 1): PRUNE1-related neurological syndrome (ORPHA:544469, frequent)
- PHF6 (PHD finger protein 6): Borjeson-Forssman-Lehmann syndrome (ORPHA:127, frequent)
- FLI1: Jacobsen syndrome (ORPHA:2308, very frequent)
- PRKCZ: 1p36 deletion syndrome (ORPHA:1606, frequent)
- NFKBIA: Hypohidrotic ectodermal dysplasia with immunodeficiency (ORPHA:98813, occasional)
- ARVCF (ARVCF delta catenin family member): 22q11.2 deletion syndrome (ORPHA:567, occasional)
- SLC5A5: Familial thyroid dyshormonogenesis (ORPHA:95716, frequent)
- DYNC2I2: Jeune syndrome (ORPHA:474, occasional)
- KCNK9: Birk-Barel syndrome (OMIM:612292, 4/4)
- GRHL3: Cleft hard palate (ORPHA:101023, frequent)
- ARHGAP29 (Rho GTPase activating protein 29): Cleft lip/palate (ORPHA:199306, frequent)
- ACTA1: Severe congenital nemaline myopathy (ORPHA:171430, occasional); congenital myopathy 2a, typical, autosomal dominant (OMIM:161800)
- TMEM216: Orofaciodigital syndrome type 6 (ORPHA:2754, frequent)
- SPRED2 (sprouty related EVH1 domain containing 2): Noonan syndrome (ORPHA:648, frequent)
- ACTL6B: developmental and epileptic encephalopathy, 76 (OMIM:618468, 9/11)
- TANGO2: Recurrent metabolic encephalomyopathic crises-rhabdomyolysis-cardiac arrhythmia-intellectual disability syndrome (ORPHA:480864, frequent)
- DGUOK: mitochondrial DNA depletion syndrome 3 (hepatocerebral type) (OMIM:251880)
- RETREG1: neuropathy, hereditary sensory and autonomic, type 2A (OMIM:201300)
- PTH1R: Metaphyseal chondrodysplasia, Jansen type (ORPHA:33067, occasional)
- MED12L: Nizon-Isidor syndrome (OMIM:618872, 1/7)
- AQP2: diabetes insipidus, nephrogenic, autosomal (OMIM:125800)
- MEG3: Kagami-Ogata syndrome due to maternal 14q32.2 hypermethylation (ORPHA:254534, very frequent); Temple syndrome due to paternal 14q32.2 microdeletion (ORPHA:254525, occasional)
- ZMIZ1: neurodevelopmental disorder with dysmorphic facies and distal skeletal anomalies (OMIM:618659)
- EPB41L1: intellectual disability, autosomal dominant 11 (OMIM:614257, 10/11)
- PHIP (PHIP subunit of CUL4-Ring ligase complex): PHIP-related behavioral problems-intellectual disability-obesity-dysmorphic features syndrome (ORPHA:589905, frequent)
- PIGN: Multiple congenital anomalies-hypotonia-seizures syndrome (ORPHA:280633, frequent)
- TTC21B: Jeune syndrome (ORPHA:474, occasional)
- CDK8: intellectual developmental disorder with hypotonia and behavioral abnormalities (OMIM:618748)
- PLAG1: Silver-Russell syndrome due to a point mutation (ORPHA:397590, very frequent); silver-russell syndrome 4 (OMIM:618907, 4/4)
- ERCC2: COFS syndrome (ORPHA:1466, very frequent)
- ARL13B (ARF like GTPase 13B): Isolated Joubert syndrome (ORPHA:475, frequent)
- DLEC1: Squamous cell carcinoma of the esophagus (ORPHA:99977, very frequent)
- PEX10: peroxisome biogenesis disorder 6A (Zellweger) (OMIM:614870); Zellweger syndrome (ORPHA:912, very frequent)
- ARSA: Metachromatic leukodystrophy, late infantile form (ORPHA:309256, occasional)
- KIAA0586: Isolated Joubert syndrome (ORPHA:475, frequent)
- UFD1: 22q11.2 deletion syndrome (ORPHA:567, occasional)
- ATRX: X-linked alpha-thalassemia-intellectual disability syndrome (ORPHA:847, occasional)
- NACC1: Severe neurodevelopmental disorder with feeding difficulties-stereotypic hand movement-bilateral cataract (ORPHA:500545, very frequent)
- PARS2: developmental and epileptic encephalopathy, 75 (OMIM:618437, 3/3)
- LAMA2: congenital merosin-deficient muscular dystrophy 1A (OMIM:607855)
- LHX4: Hypothyroidism due to deficient transcription factors involved in pituitary development or function (ORPHA:226307, frequent)
- FBN1: progeroid and marfanoid aspect-lipodystrophy syndrome (OMIM:616914, 1/1)
- DHCR7: Smith-Lemli-Opitz syndrome (ORPHA:818, very frequent)
- ITCH: syndromic multisystem autoimmune disease due to ITCH deficiency (OMIM:613385, 1/1)
- POLR3K: leukodystrophy, hypomyelinating, 21 (OMIM:619310, 2/2)
- PWRN1: Prader-Willi syndrome (OMIM:176270, very frequent)
- OTUD5: multiple congenital anomalies-neurodevelopmental syndrome, X-linked (OMIM:301056, 4/10)
- SON: ZTTK syndrome (OMIM:617140, 1/1); ZTTK syndrome (ORPHA:500150, frequent)
- TBC1D20: Warburg micro syndrome 4 (OMIM:615663, 4/7)
- SNRPN: Prader-Willi syndrome due to maternal uniparental disomy of chromosome 15 (ORPHA:98754, very frequent); Prader-Willi syndrome due to paternal deletion of 15q11q13 type 2 (ORPHA:177904, very frequent); Prader-Willi syndrome due to paternal deletion of 15q11q13 type 1 (ORPHA:177901, very frequent); 3 more
- ASXL1: Bohring-Opitz syndrome (ORPHA:97297, frequent)
- PNPT1: combined oxidative phosphorylation defect type 13 (OMIM:614932, 1/2)
- MID1: Opitz GBBB syndrome (ORPHA:2745, occasional)
- CREBBP: Rubinstein-Taybi syndrome due to CREBBP mutations (OMIM:180849, 4/4); Menke-Hennekam syndrome (ORPHA:592574, very frequent); Rubinstein-Taybi syndrome due to CREBBP mutations (ORPHA:353277, frequent)
- CLDN16: renal hypomagnesemia 3 (OMIM:248250)
- MSX1: Cleft lip/palate (ORPHA:199306, frequent)
- TP63: Cleft lip/palate (ORPHA:199306, frequent)
- VRK1: pontocerebellar hypoplasia type 1A (OMIM:607596)
- SUZ12: Weaver syndrome (ORPHA:3447, frequent)
- SUCLA2: mitochondrial DNA depletion syndrome, encephalomyopathic form with methylmalonic aciduria (OMIM:612073)
- TMEM237: Isolated Joubert syndrome (ORPHA:475, frequent)
- GAA: Glycogen storage disease due to acid maltase deficiency, infantile onset (ORPHA:308552, very frequent)
- CCDC22: 3C syndrome (ORPHA:7, occasional)
- MMAA: methylmalonic aciduria, cblA type (OMIM:251100)
- DCX: Lissencephaly type 1 due to doublecortin gene mutation (ORPHA:2148, occasional)
- HMGA2: Silver-Russell syndrome due to a point mutation (ORPHA:397590, very frequent); Silver-Russell syndrome 5 (OMIM:618908, 2/2)
- SMPD1: Niemann-Pick disease type A (OMIM:257200, 10/10)
- BCS1L (BCS1 ubiquinol-cytochrome c reductase complex chaperone): mitochondrial complex III deficiency nuclear type 1 (OMIM:124000)
- PSAT1: Phosphoserine aminotransferase deficiency, infantile/juvenile form (ORPHA:284417, very frequent)
- NECTIN1: Cleft lip/palate (ORPHA:199306, frequent)
- NSD1: Weaver syndrome (ORPHA:3447, frequent)
- COX16: mitochondrial complex IV deficiency, nuclear type 22 (OMIM:619355, 2/2)
- PROP1: Hypothyroidism due to deficient transcription factors involved in pituitary development or function (ORPHA:226307, frequent)
- RRAS: Noonan syndrome (ORPHA:648, frequent)
- WWOX (WW domain containing oxidoreductase): Squamous cell carcinoma of the esophagus (ORPHA:99977, very frequent)
- YIF1B: Kaya-Barakat-Masson syndrome (OMIM:619125, 6/6)
- MRPS16: combined oxidative phosphorylation defect type 2 (OMIM:610498, 1/1)
- OFD1 (OFD1 centriole and centriolar satellite protein): Isolated Joubert syndrome (ORPHA:475, frequent); Joubert syndrome 10 (OMIM:300804); Orofaciodigital syndrome type 6 (ORPHA:2754, frequent)
- NALCN: Freeman-Sheldon syndrome (ORPHA:2053, very frequent)
- ARMC9 (armadillo repeat containing 9): Isolated Joubert syndrome (ORPHA:475, frequent)
- KIF15: 21q22.11q22.12 microdeletion syndrome (ORPHA:261323, frequent)
- HSD17B4: d-bifunctional protein deficiency (OMIM:261515)
- ABAT: Gamma-aminobutyric acid transaminase deficiency (ORPHA:2066, frequent)
- MT-TL1: Hypertrophic cardiomyopathy with kidney anomalies due to mitochondrial DNA mutation (ORPHA:324525, frequent)
- HESX1: Hypothyroidism due to deficient transcription factors involved in pituitary development or function (ORPHA:226307, frequent)
- WDR26 (WD repeat domain 26): Intellectual disability-seizures-abnormal gait-facial dysmorphism syndrome (ORPHA:513456, frequent)
- KIF7: Orofaciodigital syndrome type 6 (ORPHA:2754, frequent)
- REV3L: Moebius syndrome (ORPHA:570, very frequent)
- CCDC32: cardiofacioneurodevelopmental syndrome (OMIM:619123, 2/2)
- PIGQ: developmental and epileptic encephalopathy, 77 (OMIM:618548, 1/1)
- ATAD3A: pontocerebellar hypoplasia, hypotonia, and respiratory insufficiency syndrome, neonatal lethal (OMIM:618810, 4/6)
- ALG8: Isolated polycystic liver disease (ORPHA:2924, occasional)
- ATP7A: Menkes disease (ORPHA:565, very frequent)
- KRAS: cardiofaciocutaneous syndrome 1 (OMIM:115150); Cardiofaciocutaneous syndrome (ORPHA:1340, very frequent); Noonan syndrome (ORPHA:648, frequent)
- OCA2: Prader-Willi syndrome due to maternal uniparental disomy of chromosome 15 (ORPHA:98754, very frequent); Prader-Willi syndrome due to paternal deletion of 15q11q13 type 2 (ORPHA:177904, very frequent); Prader-Willi syndrome due to paternal deletion of 15q11q13 type 1 (ORPHA:177901, very frequent)
- AAAS: Triple A syndrome (ORPHA:869, frequent)
- AIFM1: Severe X-linked mitochondrial encephalomyopathy (ORPHA:238329, occasional)
- NIPBL: Cornelia de Lange syndrome (ORPHA:199, frequent)
- MKRN3: Prader-Willi syndrome (OMIM:176270, very frequent)
- YY1: Gabriele-de Vries syndrome (ORPHA:506358, frequent)
- ERBB2: Adenocarcinoma of the oesophagus and oesophagogastric junction (ORPHA:99976, very frequent)
- HNRNPK (heterogeneous nuclear ribonucleoprotein K): Neurodevelopmental disorder-craniofacial dysmorphism-cardiac defect-skeletal anomalies syndrome due to a point mutation (ORPHA:453504, occasional); Neurodevelopmental disorder-craniofacial dysmorphism-cardiac defect-skeletal anomalies syndrome due to 9q21.3 microdeletion (ORPHA:352665, occasional)
- POLR1B: Treacher Collins syndrome 4 (OMIM:618939, 5/6); Treacher-Collins syndrome (ORPHA:861, occasional)
- RERE: 1p36 deletion syndrome (ORPHA:1606, frequent)
- MCCC1: 3-methylcrotonyl-CoA carboxylase 1 deficiency (OMIM:210200)
- NPAP1: Prader-Willi syndrome (OMIM:176270, very frequent)
- SPOP (speckle type BTB/POZ protein): Nabais Sa-de Vries Syndrome, Type 2 (OMIM:618829, 2/5)
- TRAPPC11: Triple A syndrome (ORPHA:869, frequent)
- PMM2: PMM2-congenital disorder of glycosylation (OMIM:212065)
- COG1: COG1-congenital disorder of glycosylation (OMIM:611209, 1/1)
- RAI1: PMP22-RAI1 contiguous gene duplication syndrome (ORPHA:477817, very frequent); Smith-Magenis syndrome (ORPHA:819, frequent); Potocki-Lupski syndrome (OMIM:610883)
- PCGF2: turnpenny-fry syndrome (OMIM:618371, 6/13)
- EIF4A3: Richieri Costa-Pereira syndrome (ORPHA:3102, frequent)
- CPLANE1: Isolated Joubert syndrome (ORPHA:475, frequent); Orofaciodigital syndrome type 6 (ORPHA:2754, frequent)
- TSEN54: pontocerebellar hypoplasia type 2A (OMIM:277470)
- FH: Fumaric aciduria (ORPHA:24, frequent)
- COL6A1 (collagen type VI alpha 1 chain): Ullrich congenital muscular dystrophy 1A (OMIM:254090)
- RYR1: congenital multicore myopathy with external ophthalmoplegia (OMIM:255320, 8/11)
- PPP1CB: Noonan syndrome-like disorder with loose anagen hair 2 (OMIM:617506, 3/4)
- AHI1: Isolated Joubert syndrome (ORPHA:475, frequent)
- LRP5: Isolated polycystic liver disease (ORPHA:2924, occasional)
- IRF6: Cleft lip/palate (ORPHA:199306, frequent)
- BRAF: cardiofaciocutaneous syndrome 1 (OMIM:115150); Cardiofaciocutaneous syndrome (ORPHA:1340, very frequent); Noonan syndrome 7 (OMIM:613706); 2 more
- TSHB: Isolated thyroid-stimulating hormone deficiency (ORPHA:90674, frequent)
- PEX16: peroxisome biogenesis disorder 8A (Zellweger) (OMIM:614876); Zellweger syndrome (ORPHA:912, very frequent)
- SYNGAP1: SYNGAP1-related developmental and epileptic encephalopathy (ORPHA:544254, occasional)
- RAB3GAP2: Martsolf syndrome 1 (OMIM:212720, 2/2); Cataract-intellectual disability-hypogonadism syndrome (ORPHA:1387, very frequent)
- GSX2: diencephalic-mesencephalic junction dysplasia syndrome 2 (OMIM:618646, 2/2)
- SOX9: Isolated Pierre Robin sequence (ORPHA:718, frequent)
- CC2D2A (coiled-coil and C2 domain containing 2A): Joubert syndrome with hepatic defect (ORPHA:1454, frequent)
- RIC1: Cleft lip/palate (ORPHA:199306, frequent)
- POLR1D: Treacher-Collins syndrome (ORPHA:861, occasional)
- TUBB3: Cortical dysgenesis with pontocerebellar hypoplasia due to TUBB3 mutation (ORPHA:300570, frequent)
- POLR1C: Treacher-Collins syndrome (ORPHA:861, occasional)
- FLNA: intestinal pseudoobstruction, neuronal, chronic idiopathic, X-linked (OMIM:300048)
- SMARCD1: Coffin-Siris syndrome 11 (OMIM:618779, 5/5)
- EZH2: Weaver syndrome (ORPHA:3447, frequent)
- ORC1: Meier-Gorlin syndrome 1 (OMIM:224690, 2/2)
- HERC2: Prader-Willi syndrome (OMIM:176270, very frequent)
- SRP54: neutropenia, severe congenital, 8, autosomal dominant (OMIM:618752, 2/3)
- HRAS (HRas proto-oncogene, GTPase): Costello syndrome (ORPHA:3071, very frequent)
- COMT: 22q11.2 deletion syndrome (ORPHA:567, occasional)
- NDUFS4: mitochondrial complex I deficiency, nuclear type 1 (OMIM:252010, 2/2)
- CHRNE: congenital myasthenic syndrome 4A (OMIM:605809)
- SEC24C: 22q11.2 deletion syndrome (ORPHA:567, occasional)
- ERCC5: COFS syndrome (ORPHA:1466, very frequent)
- RNF6: Squamous cell carcinoma of the esophagus (ORPHA:99977, very frequent)
- GFM2 (GTP dependent ribosome recycling factor mitochondrial GFM2): Combined oxidative phosphorylation defect type 39 (ORPHA:565624, frequent)
- FKRP: muscular dystrophy-dystroglycanopathy (congenital with brain and eye anomalies), type A1 (OMIM:236670, 2/2)
- MMACHC (metabolism of cobalamin associated C): methylmalonic aciduria and homocystinuria type cblC (OMIM:277400)
- PCCA: propionic acidemia (OMIM:606054)
- PEX1: Zellweger syndrome (ORPHA:912, very frequent)
- PNPO: pyridoxal phosphate-responsive seizures (OMIM:610090)
- DDX3X: Toriello-Carey syndrome (ORPHA:3338, occasional)
- SOS1: Noonan syndrome (ORPHA:648, frequent)
- ODC1: neurodevelopmental disorder with alopecia and brain abnormalities (OMIM:619075, 1/1)
- MLXIPL: Williams-Beuren syndrome (OMIM:194050, frequent)
- PEX3: Zellweger syndrome (ORPHA:912, very frequent)
- SCO1: mitochondrial complex IV deficiency, nuclear type 4 (OMIM:619048, 1/1)
- CPT2: carnitine palmitoyl transferase II deficiency, neonatal form (OMIM:608836, 1/2)
- CEP120: Isolated Joubert syndrome (ORPHA:475, frequent); Jeune syndrome (ORPHA:474, occasional)
- IL17RC: Chronic mucocutaneous candidiasis (ORPHA:1334, occasional)
- ARL3: Isolated Joubert syndrome (ORPHA:475, frequent)
- NRAS: Noonan syndrome (ORPHA:648, frequent)
- COLQ: congenital myasthenic syndrome 5 (OMIM:603034, 20/20)
- ASXL2: Shashi-Pena syndrome (OMIM:617190, 6/6)
- DCHS1: Cerebrofacioarticular syndrome (ORPHA:314679, very frequent)
- TSHR: Hypothyroidism due to TSH receptor mutations (ORPHA:90673, occasional)
- PAX8 (paired box 8): hypothyroidism, congenital, nongoitrous, 2 (OMIM:218700)
- CHD7: CHARGE syndrome (ORPHA:138, very frequent)
- HADHA: Mitochondrial trifunctional protein deficiency (ORPHA:746, frequent)
- NFU1: Multiple mitochondrial dysfunctions syndrome type 1 (ORPHA:401869, frequent)
- USP7: Hao-Fountain syndrome due to 16p13.2 microdeletion (ORPHA:500055, frequent)
- DUOX2: Familial thyroid dyshormonogenesis (ORPHA:95716, frequent)
- TCTN3: Isolated Joubert syndrome (ORPHA:475, frequent); Orofaciodigital syndrome type 6 (ORPHA:2754, frequent)
- EIF5A: Faundes-Banka syndrome (OMIM:619376, 4/7)
- LMOD3: Severe congenital nemaline myopathy (ORPHA:171430, occasional)
- VPS35L: 3C syndrome (ORPHA:7, occasional)
- H19: Silver-Russell syndrome due to an imprinting defect of 11p15 (ORPHA:231140, frequent)
- FOXP1: intellectual disability-severe speech delay-mild dysmorphism syndrome (OMIM:613670, 1/1)
- OPLAH: 5-oxoprolinase deficiency (ORPHA:33572, occasional)
- PEX19: Zellweger syndrome (ORPHA:912, very frequent)
- CBL: Noonan syndrome (ORPHA:648, frequent)
- B3GLCT: Peters plus syndrome (ORPHA:709, frequent); Peters plus syndrome (OMIM:261540)
- ASXL3: Bainbridge-Ropers syndrome (ORPHA:352577, very frequent)
- PDPN: 1p36 deletion syndrome (ORPHA:1606, frequent)
- ASL: argininosuccinic aciduria (OMIM:207900)
- TIMM22: combined oxidative phosphorylation deficiency 43 (OMIM:618851, 1/1)
- NLRC4 (NLR family CARD domain containing 4): periodic fever-infantile enterocolitis-autoinflammatory syndrome (OMIM:616050, 1/1)
- MTM1: X-linked centronuclear myopathy (ORPHA:596, frequent)
- PEX26 (peroxisomal biogenesis factor 26): Zellweger syndrome (ORPHA:912, very frequent)
- TBX1: 22q11.2 deletion syndrome (ORPHA:567, occasional)
- DPYD (dihydropyrimidine dehydrogenase): Dihydropyrimidine dehydrogenase deficiency (ORPHA:1675, occasional)
- BOLA3: Multiple mitochondrial dysfunctions syndrome type 2 (ORPHA:401874, frequent)
- HSPD1: leukodystrophy, hypomyelinating, 4 (OMIM:612233, 10/10)
- TCOF1: Treacher-Collins syndrome (ORPHA:861, occasional)
- BUB1B: mosaic variegated aneuploidy syndrome 1 (OMIM:257300)
- PEX2: peroxisome biogenesis disorder 5A (Zellweger) (OMIM:614866); Zellweger syndrome (ORPHA:912, very frequent)
- DLK1: Kagami-Ogata syndrome due to maternal 14q32.2 hypermethylation (ORPHA:254534, very frequent); Temple syndrome due to paternal 14q32.2 microdeletion (ORPHA:254525, occasional)
- CNOT2: intellectual developmental disorder with nasal speech, dysmorphic facies, and variable skeletal anomalies (OMIM:618608, 4/4)
- UBE4B: 1p36 deletion syndrome (ORPHA:1606, frequent)
- TG: Familial thyroid dyshormonogenesis (ORPHA:95716, frequent)
- MECP2: severe neonatal-onset encephalopathy with microcephaly (OMIM:300673)
- PRKCSH: Isolated polycystic liver disease (ORPHA:2924, occasional)
- ATP10A: Angelman syndrome due to imprinting defect in 15q11-q13 (ORPHA:411515, frequent)
- RNF2: Luo-Schoch-Yamamoto syndrome (OMIM:619460, 2/2)
- MAP2K2: cardiofaciocutaneous syndrome 1 (OMIM:115150); Cardiofaciocutaneous syndrome (ORPHA:1340, very frequent)
- NDN: Prader-Willi syndrome due to maternal uniparental disomy of chromosome 15 (ORPHA:98754, very frequent); Prader-Willi syndrome due to paternal deletion of 15q11q13 type 2 (ORPHA:177904, very frequent); Prader-Willi syndrome due to paternal deletion of 15q11q13 type 1 (ORPHA:177901, very frequent); 1 more
- MRAS: Noonan syndrome 11 (OMIM:618499, 1/1); Noonan syndrome (ORPHA:648, frequent)
- RIT1 (Ras like without CAAX 1): Noonan syndrome (ORPHA:648, frequent)
- ERCC1: Cockayne syndrome type 2 (ORPHA:90322, occasional); COFS syndrome (ORPHA:1466, very frequent)
- CASK: X-linked intellectual disability, Najm type (ORPHA:163937, frequent); FG syndrome 4 (OMIM:300422, 5/8)
- CARS1: microcephaly, developmental delay, and brittle hair syndrome (OMIM:618891, 1/4)
- KCNAB2: 1p36 deletion syndrome (ORPHA:1606, frequent)
- HDAC8: Cornelia de Lange syndrome 5 (OMIM:300882, 2/4); Cornelia de Lange syndrome (ORPHA:199, frequent)
- CEP104: Isolated Joubert syndrome (ORPHA:475, frequent)
- IBA57: Multiple mitochondrial dysfunctions syndrome type 3 (ORPHA:363424, frequent)
- DYNC2LI1: Jeune syndrome (ORPHA:474, occasional)
- SCN9A: neuropathy, hereditary sensory and autonomic, type 2A (OMIM:201300)
- CEP41 (centrosomal protein 41): Isolated Joubert syndrome (ORPHA:475, frequent)
- CSPP1: Isolated Joubert syndrome (ORPHA:475, frequent)
- MAGEL2: Prader-Willi syndrome due to maternal uniparental disomy of chromosome 15 (ORPHA:98754, very frequent); Prader-Willi syndrome (OMIM:176270, very frequent); Prader-Willi syndrome due to paternal deletion of 15q11q13 type 2 (ORPHA:177904, very frequent); 2 more

Identifier: HP:0008872
Parent terms: is a Feeding difficulties
Child terms with annotated genes: Poor suck (184); Nasal regurgitation (4); Nasogastric tube feeding in infancy (34); Gastrostomy tube feeding in infancy (126); Gastrojejunal tube feeding in infancy (3)
